Organism: Homo sapiens
Source: miEAA, miRTarBase mature

microRNAs (3):
hsa-miR-3922-5p, hsa-miR-4753-5p, hsa-miR-224-5p

microRNA set: GNA11
